Organism: Homo sapiens
Source: Harmonizome dataset Pathway Commons Protein-Protein Interactions
Set type: interacting protein
Association: protein-protein associations from low-throughput or high-throughput protein-protein interaction data
Measurement: association by data aggregation

Genes (6):
CAND1 CSRP3 CUL3 CUL5 PMPCA PMPCB

Gene set: LDHD
lactate dehydrogenase D. The protein encoded by this gene belongs to the D-isomer specific 2-hydroxyacid dehydrogenase family. The similar protein in yeast has both D-lactate and D-glycerate dehydrogenase activities. Alternative splicing occurs at this locus and two transcript variants encoding distinct isoforms have been identified. [provided by RefSeq, Jul 2008] (NCBI Entrez Gene Database, 197257)
Link: http://www.ncbi.nlm.nih.gov/gene/197257
